Transcription factor: TBL1X (transducin beta like 1 X-linked)
Organism: Homo sapiens
Source: TFLink, small- and large-scale evidence (part 3 of 3)

Targets, continued:
RBL1, RBM10, RBM12, RBM12B, RBM14, RBM15, RBM15B, RBM17, RBM18, RBM19, RBM20, RBM22, RBM25, RBM26, RBM27, RBM28, RBM3, RBM33, RBM39, RBM4, RBM42, RBM43, RBM45, RBM48, RBM4B,
RBM5, RBM6, RBMS1, RBMX2, RBMXL1, RBP5, RBPMS, RBSN, RBX1, RC3H1, RC3H2, RCAN1, RCAN2, RCAN3, RCBTB1, RCBTB2, RCC1, RCCD1, RCL1, RCN2, RCOR1, RDH10, RDH11, RDH14, RDX,
RECQL, RECQL5, REEP3, REEP5, REL, RELA, RELB, RELCH, RELL1, RELN, REN, REPS1, REPS2, RER1, RERE, RESF1, RETSAT, REV1, REV3L, REX1BD, REXO2, REXO4, REXO5, RFC1, RFC2,
RFESD, RFFL, RFK, RFT1, RFWD3, RFX1, RFX2, RFX3, RFX5, RFX6, RFXANK, RFXAP, RGL1, RGL4, RGPD8, RGS10, RGS12, RGS16, RGS2, RGS5, RGS6, RGS7, RGS8, RGS9, RGS9BP,
RHBDD1, RHBDD3, RHBDF1, RHBDL2, RHCE, RHOB, RHOBTB1, RHOBTB3, RHOC, RHOG, RHOQ, RHOT1, RHOU, RHPN2, RIBC1, RIBC2, RIC1, RIC8B, RICTOR, RIDA, RIF1, RILPL2, RIMKLA, RIMS2, RIMS4,
RIN3, RINL, RINT1, RIOK1, RIOK2, RIOX1, RIOX2, RIPK2, RIPPLY3, RIT1, RITA1, RLF, RLIM, RMC1, RMDN1, RMI1, RMI2, RMND1, RMND5B, RNASE11, RNASE4, RNASEH1, RNASEH2B, RNASEK-C17orf49, RND2,
RNF103, RNF11, RNF113A, RNF115, RNF121, RNF122, RNF123, RNF130, RNF138, RNF139, RNF141, RNF144A, RNF144B, RNF149, RNF151, RNF157, RNF167, RNF168, RNF170, RNF181, RNF185, RNF187, RNF19B, RNF2, RNF214,
RNF215, RNF216, RNF217, RNF222, RNF225, RNF227, RNF24, RNF25, RNF32, RNF34, RNF38, RNF41, RNF43, RNF6, RNF7, RNF8, RNFT1, RNFT2, RNMT, RNPEP, RNPS1, RO60, ROCK1, ROMO1, ROR1,
RP2, RPA1, RPA2, RPAIN, RPAP1, RPAP2, RPAP3, RPE, RPF1, RPF2, RPGR, RPGRIP1L, RPIA, RPL10A, RPL10L, RPL11, RPL12, RPL13A, RPL14, RPL15, RPL17, RPL17-C18orf32, RPL18, RPL26, RPL26L1,
RPL27, RPL27A, RPL29, RPL32, RPL35, RPL36A-HNRNPH2, RPL36AL, RPL37, RPL39, RPL3L, RPL5, RPL6, RPL8, RPLP0, RPLP1, RPLP2, RPN1, RPP14, RPP25, RPP38, RPP40, RPRD1A, RPRD1B, RPRM, RPS10,
RPS10-NUDT3, RPS11, RPS12, RPS13, RPS14, RPS15, RPS15A, RPS16, RPS19, RPS19BP1, RPS2, RPS20, RPS21, RPS24, RPS25, RPS29, RPS3, RPS3A, RPS4X, RPS5, RPS6, RPS6KA5, RPS6KA6, RPS6KB1, RPS6KB2,
RPS6KC1, RPS6KL1, RPS7, RPTOR, RPUSD4, RRAGA, RRAGC, RRAGD, RRAS, RRBP1, RREB1, RRM1, RRM2, RRM2B, RRP1, RRP12, RRP15, RRP1B, RRP36, RRP8, RRP9, RSAD1, RSAD2, RSBN1, RSBN1L,
RSF1, RSL1D1, RSL24D1, RSPH1, RSPH14, RSPH3, RSPH6A, RSPH9, RSPRY1, RSRC2, RSRP1, RSU1, RTCA, RTCB, RTEL1-TNFRSF6B, RTF2, RTKN2, RTL10, RTL8A, RTL8B, RTL8C, RTN1, RTN3, RTN4IP1, RTRAF,
RTTN, RUBCN, RUFY1, RUFY2, RUNDC1, RUNDC3A, RUNX1T1, RUSC2, RUVBL1, RUVBL2, RWDD1, RWDD2A, RWDD2B, RWDD3, RWDD4, RXYLT1, RYBP, RYK, S100A1, S100A10, S100A11, S100A14, S100A2, S1PR1, S1PR4,
SAAL1, SACK1B, SACK1D, SACK1G, SACM1L, SAE1, SAFB, SAMD10, SAMD12, SAMD14, SAMD15, SAMD3, SAMD4A, SAMD4B, SAMD5, SAMM50, SAMTOR, SAP130, SAP18, SAP30, SAP30L, SAR1A, SAR1B, SARAF, SARNP,
SARS1, SARS2, SART1, SART3, SASS6, SAT1, SAT2, SATB2, SATL1, SAV1, SAXO1, SAXO2, SAYSD1, SBF2, SBNO1, SCAF1, SCAF11, SCAF4, SCAF8, SCAI, SCAMP1, SCAMP2, SCAMP4, SCAMP5, SCAPER,
SCARA5, SCD, SCFD2, SCG3, SCGB2B2, SCGN, SCHIP1, SCIN, SCLT1, SCLY, SCMH1, SCML2, SCN5A, SCN9A, SCNN1G, SCPEP1, SCRN2, SCRN3, SCYL2, SDAD1, SDC1, SDC3, SDCBP, SDE2, SDF2,
SDHA, SDHAF1, SDHAF2, SDHAF4, SDHB, SDHC, SDHD, SDK1, SDR16C5, SEC13, SEC14L1, SEC14L5, SEC22A, SEC22B, SEC23B, SEC23IP, SEC24A, SEC24B, SEC24C, SEC31B, SEC61A2, SEC61B, SEC62, SEC63, SECISBP2,
SECISBP2L, SEL1L, SELENOF, SELENOH, SELENOK, SELENOV, SELENOW, SEMA3D, SEMA4F, SEMA4G, SEMA6A, SEMA6C, SEMA6D, SENP5, SEPSECS, SEPTIN1, SEPTIN10, SEPTIN11, SEPTIN2, SEPTIN7, SERAC1, SERBP1, SERF2, SERGEF, SERHL2,
SERINC1, SERINC3, SERINC4, SERINC5, SERP1, SERP2, SERPIND1, SERPINE1, SERPINE2, SERPINI1, SERTAD1, SERTAD2, SERTAD3, SESN1, SESN2, SESTD1, SETBP1, SETD1A, SETD2, SETD3, SETD5, SETD6, SETD9, SETDB1, SETDB2,
SETMAR, SETX, SEZ6L2, SF1, SF3A1, SF3A2, SF3B1, SF3B3, SF3B5, SF3B6, SFPQ, SFR1, SFSWAP, SFT2D1, SFT2D2, SFTPA1, SFXN2, SFXN4, SGCB, SGIP1, SGK2, SGK3, SGMS1, SGMS2, SGO1,
SGPL1, SGPP1, SGSM1, SGSM2, SGSM3, SGTA, SH2B1, SH2B3, SH2D5, SH2D6, SH2D7, SH3BGR, SH3BGRL2, SH3GL1, SH3GL2, SH3GL3, SH3GLB1, SH3GLB2, SH3KBP1, SH3RF2, SH3RF3, SH3TC2, SHB, SHC1, SHC2,
SHC3, SHE, SHF, SHISA2, SHISA3, SHLD3, SHMT1, SHOC1, SHOC2, SHOX2, SHPK, SHPRH, SHROOM1, SIAE, SIAH2, SIDT2, SIK2, SIK3, SIKE1, SIL1, SIM1, SIN3B, SIPA1L1, SIPA1L3, SIRT1,
SIRT2, SIRT3, SIRT5, SIRT6, SIVA1, SIX5, SKA2, SKA3, SKIC3, SKIDA1, SKIL, SKP1, SKP2, SLAIN1, SLAIN2, SLBP, SLC10A2, SLC10A7, SLC12A2, SLC12A5, SLC12A8, SLC15A4, SLC16A10, SLC16A11, SLC16A13,
SLC16A2, SLC16A6, SLC16A7, SLC17A5, SLC17A7, SLC17A9, SLC18A2, SLC18B1, SLC19A2, SLC1A4, SLC1A5, SLC20A1, SLC22A15, SLC22A23, SLC22A3, SLC22A4, SLC22A5, SLC24A1, SLC24A2, SLC25A12, SLC25A13, SLC25A14, SLC25A16, SLC25A17, SLC25A19,
SLC25A20, SLC25A27, SLC25A28, SLC25A3, SLC25A32, SLC25A33, SLC25A35, SLC25A36, SLC25A39, SLC25A4, SLC25A40, SLC25A42, SLC25A51, SLC25A53, SLC26A2, SLC26A6, SLC27A2, SLC27A4, SLC27A6, SLC2A1, SLC2A13, SLC2A4, SLC2A6, SLC30A10, SLC30A4,
SLC30A6, SLC30A7, SLC30A9, SLC31A1, SLC31A2, SLC33A1, SLC35A4, SLC35A5, SLC35B3, SLC35B4, SLC35D1, SLC35D4, SLC35E1, SLC35E3, SLC35E4, SLC35F1, SLC35F2, SLC35F3, SLC35F4, SLC35F5, SLC35F6, SLC35G1, SLC36A4, SLC37A1, SLC37A2,
SLC38A12, SLC38A2, SLC38A6, SLC39A11, SLC39A3, SLC39A6, SLC39A9, SLC3A2, SLC41A2, SLC43A1, SLC44A1, SLC44A3, SLC45A3, SLC46A1, SLC46A3, SLC47A1, SLC49A4, SLC4A11, SLC4A1AP, SLC4A4, SLC4A7, SLC4A8, SLC5A3, SLC60A2, SLC66A1,
SLC66A1LP, SLC67A2, SLC68A1, SLC6A1, SLC6A14, SLC6A16, SLC6A17, SLC71A1, SLC75A1, SLC7A1, SLC7A14, SLC7A6, SLC7A6OS, SLC7A7, SLC8A3, SLC9A2, SLC9A6, SLC9A7, SLC9A8, SLC9B1, SLC9D1, SLCO3A1, SLCO4C1, SLF1, SLFN11,
SLFN5, SLIRP, SLIRP-OT1, SLIT2, SLIT3, SLITRK5, SLK, SLTM, SLX4, SLX4IP, SLX9, SMAD2, SMAD5, SMAGP, SMARCA4, SMARCA5, SMARCAL1, SMARCC1, SMARCC2, SMC1A, SMC1B, SMC3, SMC5, SMCHD1, SMCO4,
SMCR8, SMG5, SMG6, SMG7, SMG9, SMIM10, SMIM10L1, SMIM12, SMIM13, SMIM14, SMIM15, SMIM26, SMIM29, SMIM33, SMIM7, SMIM8, SMNDC1, SMO, SMOC2, SMPDL3B, SMS, SMU1, SMURF1, SMURF2, SMYD2,
SMYD5, SNAI1, SNAI2, SNAI3, SNAP23, SNAP25, SNAP29, SNAPC1, SNAPC3, SNAPC5, SNAPIN, SND1, SNF8, SNIP1, SNN, SNRK, SNRNP200, SNRNP40, SNRNP48, SNRNP70, SNRPA1, SNRPB, SNRPB2, SNRPC, SNRPD1,
SNRPD2, SNRPE, SNRPF, SNRPG, SNTA1, SNW1, SNX10, SNX11, SNX13, SNX14, SNX15, SNX17, SNX18, SNX19, SNX21, SNX25, SNX27, SNX29, SNX3, SNX30, SNX33, SNX4, SNX5, SNX7, SNX8,
SNX9, SOAT1, SOBP, SOCS1, SOCS3, SOCS4, SOCS5, SOD1, SOHLH2, SON, SORBS1, SORCS3, SORL1, SORT1, SOS1, SOS2, SOWAHC, SOWAHD, SOX12, SOX30, SOX7, SP110, SP2, SP3, SP4,
SP7, SP8, SPA17, SPACA1, SPACA5, SPACDR, SPAG16, SPAG17, SPAG4, SPAG5, SPAG7, SPAG9, SPAST, SPATA1, SPATA13, SPATA17, SPATA18, SPATA2, SPATA20, SPATA24, SPATA33, SPATS2, SPC24, SPCS2, SPCS3,
SPDL1, SPDYC, SPECC1, SPEF2, SPEN, SPG11, SPG7, SPHK2, SPICE1, SPIN1, SPIN2B, SPIN4, SPINT2, SPIRE1, SPIRE2, SPMAP2L, SPMIP9, SPO11, SPOCD1, SPOCK2, SPOP, SPOPL, SPPL2A, SPPL3, SPR,
SPRED1, SPRED2, SPRING, SPRY2, SPRYD3, SPRYD4, SPRYD7, SPSB2, SPSB4, SPTAN1, SPTB, SPTBN1, SPTBN4, SPTBN5, SPTLC1, SPTLC2, SQLE, SRCAP, SREBF2, SREK1IP1, SRFBP1, SRGAP1, SRGAP3, SRP14, SRP19,
SRP68, SRP72, SRP9, SRPRA, SRPX, SRR, SRRD, SRRM2, SRRM3, SRRM5, SRRT, SRSF1, SRSF11, SRSF2, SRSF3, SRSF4, SRSF6, SRSF7, SRSF9, SS18, SS18L2, SSB, SSBP2, SSBP4, SSH2,
SSNA1, SSR2, SSR3, SST, SSU72, SSX2IP, ST13, ST20, ST3GAL2, ST6GAL1, ST6GAL2, ST6GALNAC2, ST8SIA2, ST8SIA4, STAC2, STAG1, STAG2, STAG3, STAM, STAM2, STAP2, STARD13, STARD3NL, STARD4, STARD5,
STARD6, STARD7, STARD8, STARD9, STAT3, STAT4, STAT5B, STAU1, STC1, STEAP1, STIL, STIM2, STK10, STK11IP, STK16, STK17A, STK26, STK31, STK32A, STK32B, STK32C, STK33, STK36, STK38, STK4,
STK40, STKLD1, STMN3, STMND1, STMP1, STN1, STOM, STOML1, STOML2, STOX1, STOX2, STRADA, STRAP, STRBP, STRIP2, STRN, STRN3, STT3B, STUM, STX11, STX12, STX16, STX16-NPEPL1, STX5, STX8,
STXBP1, STXBP3, STXBP4, STXBP5, STXBP5L, STYX, STYXL1, SUCLA2, SUCLG2, SUDS3, SUFU, SUGCT, SUGP1, SUGT1, SULT1C4, SULT4A1, SULT6B1, SUMF1, SUMO1, SUMO2, SUMO4, SUN1, SUPT16H, SUPT20H, SUPT3H,
SUPT5H, SUPT6H, SUPT7L, SUPV3L1, SURF4, SURF6, SUSD1, SUSD4, SUSD5, SUSD6, SUV39H2, SV2B, SVBP, SVOP, SWSAP1, SWT1, SYAP1, SYCE2, SYCE3, SYCP2, SYCP3, SYDE1, SYDE2, SYK, SYMPK,
SYN1, SYN2, SYN3, SYNC, SYNCRIP, SYNGR4, SYNJ1, SYNJ2, SYNJ2BP, SYNJ2BP-COX16, SYNPO, SYP, SYPL1, SYPL2, SYS1-DBNDD2, SYT1, SYT17, SYT2, SYT7, SYTL1, SYTL2, SYVN1, SZRD1, SZT2, TAAR8,
TAB1, TACO1, TACR1, TADA1, TADA3, TAF11, TAF12, TAF13, TAF1A, TAF1B, TAF1C, TAF1D, TAF3, TAF5, TAF5L, TAF7, TAF8, TAFA3, TAFAZZIN, TALDO1, TANC1, TANGO6, TAOK1, TAOK2, TAPT1,
TARBP1, TARBP2, TARS2, TAS1R1, TAS1R3, TASOR, TASOR2, TASP1, TATDN3, TAX1BP3, TBC1D1, TBC1D10B, TBC1D12, TBC1D14, TBC1D15, TBC1D16, TBC1D2, TBC1D22A, TBC1D22B, TBC1D23, TBC1D2B, TBC1D30, TBC1D31, TBC1D32, TBC1D4,
TBC1D7, TBC1D8, TBC1D9, TBC1D9B, TBCC, TBCCD1, TBCD, TBCE, TBCEL, TBL1X, TBL3, TBP, TBR1, TBX10, TBX18, TBX20, TBX3, TBX6, TCAF1, TCAIM, TCEA1, TCEAL5, TCEANC, TCEANC2, TCERG1,
TCF12, TCF23, TCF24, TCF25, TCF3, TCF7, TCF7L1, TCFL5, TCHP, TCOF1, TCP1, TCP11, TCP11L1, TCTA, TCTN1, TCTN2, TCTN3, TDG, TDP2, TDRD15, TDRD6, TDRD7, TEAD1, TEC, TECPR1,
TECPR2, TEDC1, TEKT1, TEKT3, TEN1, TENT4A, TENT4B, TENT5A, TENT5B, TEP1, TERB1, TERF2IP, TES, TESK1, TESK2, TESMIN, TET1, TEX10, TEX14, TEX2, TEX22, TEX261, TEX264, TEX30, TEX35,
TEX36, TEX38, TEX48, TEX54, TEX55, TFAM, TFB1M, TFB2M, TFCP2, TFDP1, TFDP2, TFE3, TFF2, TFG, TFIP11, TFRC, TGDS, TGFA, TGFB2, TGFB3, TGFBR2, TGFBRAP1, TGIF2, TGIF2-RAB5IF, TGM5,
TGM6, TGS1, THADA, THAP1, THAP11, THAP12, THAP2, THAP4, THAP5, THAP7, THAP8, THAP9, THBS1, THBS2, THBS3, THBS4, THEM4, THEM6, THNSL1, THOC1, THOC2, THOP1, THRAP3, THSD1, THSD7A,
THSD8, THUMPD2, THYN1, TIA1, TIAL1, TICAM2, TICRR, TIFA, TIGD1, TIGD2, TIGD4, TIGD7, TIMCC, TIMM10B, TIMM17A, TIMM17B, TIMM21, TIMM29, TIMM8B, TIMMDC1, TIMP1, TINCR, TINF2, TIPIN, TIPRL,
TIRAP, TK1, TK2, TLCD3A, TLCD3B, TLCD4-RWDD3, TLE1, TLE3, TLE4, TLE6, TLN1, TLN2, TLNRD1, TLR5, TM2D3, TM6SF1, TM7SF3, TM9SF1, TMA7, TMBIM1, TMBIM4, TMBIM6, TMC5, TMC7, TMCC1,
TMCC2, TMCO1, TMCO4, TMCO6, TMED1, TMED10, TMED2, TMED3, TMED4, TMED5, TMED7, TMED8, TMED9, TMEM106B, TMEM106C, TMEM107, TMEM108, TMEM109, TMEM115, TMEM116, TMEM117, TMEM126B, TMEM127, TMEM128, TMEM131,
TMEM131L, TMEM132A, TMEM132E, TMEM135, TMEM138, TMEM141, TMEM143, TMEM145, TMEM147, TMEM14A, TMEM14B, TMEM14C, TMEM150C, TMEM160, TMEM161A, TMEM163, TMEM164, TMEM165, TMEM168, TMEM169, TMEM170B, TMEM175, TMEM178B, TMEM179B, TMEM181,
TMEM182, TMEM183A, TMEM185A, TMEM186, TMEM187, TMEM198, TMEM200A, TMEM203, TMEM208, TMEM215, TMEM217, TMEM218, TMEM222, TMEM225B, TMEM229B, TMEM230, TMEM232, TMEM234, TMEM238, TMEM242, TMEM243, TMEM247, TMEM248, TMEM250, TMEM254,
TMEM256-PLSCR3, TMEM258, TMEM263, TMEM265, TMEM266, TMEM267, TMEM268, TMEM271, TMEM272, TMEM273, TMEM33, TMEM35B, TMEM38A, TMEM38B, TMEM39A, TMEM41A, TMEM41B, TMEM42, TMEM43, TMEM44, TMEM45A, TMEM53, TMEM59, TMEM60, TMEM62,
TMEM63A, TMEM64, TMEM65, TMEM67, TMEM68, TMEM69, TMEM74, TMEM79, TMEM87A, TMEM87B, TMEM97, TMEM98, TMEM9B, TMIE, TMIGD2, TMOD2, TMOD3, TMPO, TMPPE, TMPRSS3, TMSB10, TMSB15A, TMSB15B, TMTC2, TMTC3,
TMTC4, TMUB2, TMX1, TMX2, TMX4, TNC, TNFAIP1, TNFAIP3, TNFAIP8, TNFRSF10A, TNFRSF11B, TNFRSF13B, TNFRSF13C, TNFRSF19, TNFRSF21, TNIK, TNIP2, TNKS2, TNNC1, TNNC2, TNNI3K, TNPO3, TNRC6B, TNRC6C, TNS1,
TOB2, TOGARAM1, TOLLIP, TOM1L2, TOMM20, TOMM20L, TOMM22, TOMM34, TOMM5, TOMM6, TOMM7, TOP1, TOP2B, TOP3A, TOP3B, TOPAZ1, TOR1A, TOR1AIP2, TOR1B, TOX, TOX2, TP53BP1, TP53BP2, TP53INP1, TPD52L2,
TPGS1, TPGS2, TPM1, TPMT, TPP2, TPR, TPRA1, TPRKB, TPRN, TPST1, TPT1, TPX2, TRA2A, TRA2B, TRABD, TRABD2B, TRAC, TRAF1, TRAF3, TRAF6, TRAFD1, TRAIP, TRAK2, TRAM1, TRAM2,
TRAP1, TRAPPC10, TRAPPC11, TRAPPC12, TRAPPC13, TRAPPC2, TRAPPC2B, TRAPPC3, TRAPPC4, TRAPPC5, TRAPPC6A, TRAPPC6B, TRDV3, TREH, TREML4, TRERF1, TRIAP1, TRIB1, TRIB2, TRIB3, TRIM11, TRIM14, TRIM24, TRIM25, TRIM29,
TRIM32, TRIM33, TRIM37, TRIM4, TRIM41, TRIM44, TRIM46, TRIM52, TRIM66, TRIM68, TRIM7, TRIM71, TRIO, TRIOBP, TRIP10, TRIP4, TRIT1, TRMO, TRMT1, TRMT10B, TRMT10C, TRMT11, TRMT112, TRMT13, TRMT1L,
TRMT6, TRMT61B, TRNAU1AP, TRNT1, TROAP, TRPA1, TRPC1, TRPC4AP, TRPM3, TRPM7, TRUB1, TRUB2, TSC22D1, TSEN15, TSEN2, TSEN54, TSGA10, TSHR, TSHZ2, TSLIG1, TSLIG2, TSLIG3A, TSLIG3B, TSLIG3C, TSNARE1,
TSNAX, TSNAX-DISC1, TSNAXIP1, TSPAN1, TSPAN10, TSPAN17, TSPAN2, TSPAN3, TSPAN5, TSPAN7, TSPAN9, TSPO, TSPYL1, TSPYL2, TSPYL4, TSR1, TSR2, TSR3, TSSC4, TSSK6, TSTD2, TTC13, TTC14, TTC16, TTC17,
TTC21B, TTC23, TTC29, TTC3, TTC31, TTC32, TTC33, TTC38, TTC39A, TTC39B, TTC4, TTC7A, TTC7B, TTC9C, TTF1, TTF2, TTI1, TTI2, TTL, TTLL1, TTLL12, TTLL13, TTLL4, TTLL6, TTLL7,
TTLL9, TTPAL, TUB, TUBA1B, TUBA1C, TUBA4A, TUBB2A, TUBD1, TUBE1, TUBG1, TUBG2, TUBGCP3, TUFM, TUFT1, TULP3, TULP4, TUSC1, TUSC2, TUT1, TUT4, TUT7, TWF1, TWF2, TWNK, TWSG1,
TXLNA, TXLNB, TXLNG, TXN2, TXNDC11, TXNDC12, TXNDC16, TXNDC17, TXNIP, TXNL1, TXNL4A, TYK2, TYSND1, TYW3, TYW5, TZMP1, U2AF2, U2SURP, UACA, UAP1, UBA1, UBA2, UBA52, UBA6, UBAC2,
UBALD1, UBAP1, UBAP2, UBC, UBE2A, UBE2C, UBE2D1, UBE2D3, UBE2D4, UBE2E2, UBE2F, UBE2F-SCLY, UBE2G1, UBE2G2, UBE2H, UBE2J1, UBE2J2, UBE2K, UBE2L6, UBE2N, UBE2O, UBE2Q1, UBE2Q2, UBE2QL1, UBE2R2,
UBE2S, UBE2T, UBE2U, UBE2V1, UBE2V2, UBE2Z, UBE3A, UBE3B, UBE3C, UBE3D, UBE4A, UBE4B, UBFD1, UBIAD1, UBL5, UBL7, UBLCP1, UBQLN1, UBQLN2, UBQLN4, UBR1, UBR3, UBR4, UBR5, UBTD1,
UBTD2, UBXN2A, UBXN4, UBXN7, UCHL3, UCK2, UCP2, UEVLD, UFD1, UFM1, UFSP2, UGCG, UGGT1, UGGT2, UGP2, UGT1A6, UGT3A2, UGT8, UHRF2, UIMC1, ULBP1, ULBP2, ULK3, ULK4, UMAD1,
UMPS, UNC13B, UNC13D, UNC50, UNC5B, UNC5C, UNC80, UNK, UPF1, UPF2, UPF3A, UPF3B, UPP2, UQCC1, UQCC2, UQCC4, UQCC6, UQCR10, UQCRH, UQCRQ, URB1, URB2, URGCP, URGCP-MRPS24, URM1,
UROS, USF2, USH1G, USHBP1, USO1, USP1, USP10, USP12, USP14, USP15, USP16, USP2, USP21, USP24, USP25, USP28, USP3, USP30, USP31, USP32, USP33, USP34, USP35, USP37, USP38,
USP39, USP40, USP42, USP46, USP48, USP54, USP6NL, USP8, USP9X, USPL1, UST, UTP14A, UTP15, UTP18, UTP20, UTP23, UTP25, UTP3, UTP6, UTRN, UVRAG, UVSSA, UXT, VAC14, VAMP1,
VAMP3, VAMP4, VAMP8, VANGL1, VANGL2, VAPA, VAPB, VASH1, VASH2, VASP, VAV1, VAV2, VAV3, VAX2, VCF2, VCPIP1, VCPKMT, VDAC1, VDAC2, VDAC3, VDR, VEGFA, VEZF1, VEZT, VGLL2,
VGLL3, VIPAS39, VIRMA, VMA12, VMA22, VMAC, VPS11, VPS13A, VPS13B, VPS13C, VPS13D, VPS16, VPS18, VPS25, VPS26B, VPS26C, VPS28, VPS29, VPS33A, VPS33B, VPS35, VPS35L, VPS36, VPS37A, VPS37C,
VPS37D, VPS39, VPS45, VPS4A, VPS4B, VPS50, VPS8, VPS9D1, VRK1, VRK3, VRTN, VSIG10, VSIG8, VSIR, VSNL1, VTA1, VTCN1, VTI1A, VTI1B, VWA2, VWA3B, VWA5B1, VWA5B2, VWA8, VWDE,
WAC, WAPL, WARS2, WAS, WASF1, WASF3, WASHC3, WASHC5, WASL, WBP1, WBP1L, WBP4, WDFY1, WDFY2, WDFY3, WDHD1, WDR11, WDR12, WDR17, WDR18, WDR19, WDR20, WDR25, WDR27, WDR3,
WDR31, WDR33, WDR35, WDR37, WDR4, WDR43, WDR44, WDR45, WDR47, WDR48, WDR53, WDR54, WDR55, WDR59, WDR5B, WDR6, WDR62, WDR7, WDR73, WDR75, WDR77, WDR82, WDR87, WDR89, WDR93,
WDTC1, WEE1, WFDC3, WHAMM, WHRN, WIF1, WIPF1, WIPF2, WIPI2, WNK1, WNK3, WNT2, WNT2B, WNT7A, WNT7B, WRNIP1, WSB1, WSCD2, WTIP, WWC2, WWOX, WWP1, XBP1, XK, XKR6,
XKR9, XPA, XPNPEP3, XPO1, XPO4, XPO5, XPO6, XPOT, XPR1, XRCC2, XRCC4, XRCC6, XRN1, XRN2, XRRA1, XTBD1, XXYLT1, XYLB, XYLT2, YAE1, YAF2, YAP1, YARS1, YARS2, YBEY,
YBX1, YBX2, YDJC, YEATS2, YEATS4, YES1, YIPF1, YIPF2, YIPF4, YIPF5, YIPF7, YJU2B, YKT6, YLPM1, YME1L1, YOD1, YPEL1, YPEL2, YPEL5, YRDC, YTHDC2, YTHDF1, YTHDF2, YTHDF3, YWHAB,
YWHAG, YWHAH, YWHAQ, YY1, YY1AP1, ZAR1L, ZBED11, ZBED3, ZBED4, ZBED5, ZBED8, ZBED8L, ZBP1, ZBTB1, ZBTB17, ZBTB18, ZBTB20, ZBTB24, ZBTB25, ZBTB26, ZBTB32, ZBTB33, ZBTB34, ZBTB35, ZBTB37,
ZBTB4, ZBTB40, ZBTB41, ZBTB43, ZBTB44, ZBTB49, ZBTB7B, ZBTB8A, ZBTB8B, ZC2HC1A, ZC2HC1C, ZC3H10, ZC3H11D, ZC3H12A, ZC3H12C, ZC3H14, ZC3H15, ZC3H18, ZC3H6, ZC3H7A, ZC3H7B, ZC3H8, ZC3HAV1, ZC3HAV1L, ZC3HC1,
ZC4H2, ZCCHC10, ZCCHC12, ZCCHC17, ZCCHC2, ZCCHC24, ZCCHC4, ZCCHC7, ZCCHC8, ZCCHC9, ZCRB1, ZCWPW1, ZCWPW2, ZDBF2, ZDHHC12, ZDHHC13, ZDHHC14, ZDHHC16, ZDHHC2, ZDHHC21, ZDHHC24, ZDHHC3, ZDHHC4, ZDHHC5, ZDHHC6,
ZDHHC7, ZDHHC9, ZFAND3, ZFAND4, ZFAND5, ZFAND6, ZFAT, ZFHX2, ZFP1, ZFP14, ZFP2, ZFP28, ZFP36L2, ZFP37, ZFP62, ZFP69, ZFP69B, ZFP82, ZFP90, ZFP91, ZFP91-CNTF, ZFPM2, ZFR, ZFYVE1, ZFYVE16,
ZFYVE19, ZFYVE26, ZFYVE27, ZFYVE9, ZGRF1, ZHX1-C8orf76, ZIC2, ZIC5, ZIK1, ZKSCAN1, ZKSCAN2, ZKSCAN3, ZKSCAN5, ZKSCAN8, ZMAT1, ZMAT5, ZMIZ1, ZMPSTE24, ZMYM4, ZMYM5, ZMYM6, ZMYND12, ZMYND15, ZMYND8, ZNF10,
ZNF101, ZNF12, ZNF121, ZNF133, ZNF134, ZNF136, ZNF138, ZNF14, ZNF141, ZNF142, ZNF143, ZNF146, ZNF148, ZNF16, ZNF165, ZNF17, ZNF174, ZNF177, ZNF18, ZNF180, ZNF181, ZNF182, ZNF184, ZNF19, ZNF195,
ZNF20, ZNF202, ZNF205, ZNF207, ZNF212, ZNF214, ZNF215, ZNF226, ZNF227, ZNF230, ZNF233, ZNF239, ZNF248, ZNF25, ZNF250, ZNF254, ZNF256, ZNF26, ZNF260, ZNF263, ZNF264, ZNF266, ZNF268, ZNF277, ZNF280C,
ZNF281, ZNF282, ZNF283, ZNF284, ZNF285, ZNF287, ZNF296, ZNF30, ZNF300, ZNF302, ZNF304, ZNF318, ZNF319, ZNF32, ZNF320, ZNF321P, ZNF322, ZNF324, ZNF324B, ZNF326, ZNF329, ZNF335, ZNF337, ZNF33A, ZNF33B,
ZNF34, ZNF341, ZNF343, ZNF345, ZNF346, ZNF35, ZNF354A, ZNF354B, ZNF354C, ZNF365, ZNF367, ZNF382, ZNF385B, ZNF391, ZNF396, ZNF397, ZNF398, ZNF404, ZNF407, ZNF408, ZNF41, ZNF410, ZNF419, ZNF423, ZNF425,
ZNF426, ZNF428, ZNF432, ZNF433, ZNF438, ZNF44, ZNF440, ZNF449, ZNF45, ZNF460, ZNF461, ZNF462, ZNF470, ZNF471, ZNF473, ZNF48, ZNF483, ZNF484, ZNF485, ZNF487, ZNF488, ZNF491, ZNF493, ZNF497, ZNF500,
ZNF501, ZNF506, ZNF507, ZNF510, ZNF511-PRAP1, ZNF512, ZNF513, ZNF514, ZNF521, ZNF524, ZNF526, ZNF527, ZNF529, ZNF530, ZNF543, ZNF547, ZNF548, ZNF549, ZNF550, ZNF551, ZNF554, ZNF555, ZNF557, ZNF561, ZNF562,
ZNF563, ZNF564, ZNF565, ZNF566, ZNF567, ZNF568, ZNF569, ZNF57, ZNF570, ZNF571, ZNF576, ZNF579, ZNF580, ZNF581, ZNF582, ZNF584, ZNF585B, ZNF587B, ZNF589, ZNF592, ZNF593, ZNF594, ZNF597, ZNF599, ZNF605,
ZNF607, ZNF609, ZNF610, ZNF615, ZNF620, ZNF621, ZNF622, ZNF624, ZNF627, ZNF629, ZNF630, ZNF638, ZNF639, ZNF644, ZNF646, ZNF654, ZNF655, ZNF668, ZNF674, ZNF677, ZNF678, ZNF680, ZNF684, ZNF687, ZNF689,
ZNF697, ZNF699, ZNF70, ZNF708, ZNF709, ZNF71, ZNF711, ZNF713, ZNF714, ZNF718, ZNF721, ZNF724, ZNF730, ZNF736, ZNF74, ZNF740, ZNF749, ZNF75A, ZNF75D, ZNF761, ZNF764, ZNF766, ZNF768, ZNF77, ZNF770,
ZNF771, ZNF773, ZNF774, ZNF775, ZNF778, ZNF780A, ZNF780B, ZNF782, ZNF783, ZNF787, ZNF789, ZNF79, ZNF790, ZNF791, ZNF792, ZNF793, ZNF799, ZNF8, ZNF804B, ZNF805, ZNF81, ZNF816, ZNF821, ZNF823, ZNF829,
ZNF830, ZNF836, ZNF837, ZNF839, ZNF841, ZNF843, ZNF850, ZNF852, ZNF853, ZNF860, ZNF862, ZNF865, ZNF879, ZNF891, ZNF92, ZNFX1, ZNHIT6, ZNRD2, ZNRF3, ZRANB3, ZRSR2, ZSCAN10, ZSCAN12, ZSCAN16, ZSCAN18,
ZSCAN2, ZSCAN20, ZSCAN21, ZSCAN22, ZSCAN25, ZSCAN29, ZSCAN30, ZSCAN32, ZSCAN5A, ZSWIM2, ZSWIM3, ZSWIM4, ZSWIM6, ZSWIM7, ZSWIM9, ZW10, ZWILCH, ZWINT, ZYX, ZZEF1, ZZZ3
